# DEAB

Organism: Homo sapiens
Source: Probes & Drugs

Targets (4):
- ALDH1A1 (aldehyde dehydrogenase 1 family member A1): biochemical pActivity 6.78; cellular pActivity 5.62
- ALDH1A3 (aldehyde dehydrogenase 1 family member A3): biochemical pActivity 4.98
- ALDH3A1 (aldehyde dehydrogenase 3 family member A1): biochemical pActivity 5.25
- ALDH7A1 (aldehyde dehydrogenase 7 family member A1): inhibitor; covalent
